Transcription factor: GATA1 (GATA binding protein 1)
Species: Homo sapiens
Database: ChEA3 tissue library, skin
Content: genes co-expressed with the factor in samples of this tissue

Co-expressed genes (300):
CST8 MYEOV FGF6 CD24P2 RNY4P13 CSF2 CHEK2P3 FGF3 UGT1A12P UGT1A11P TINAGL1 NIPSNAP2 RP11-679I18.4 TSPAN7 UGT1A10 PPP1R12B CTC-490E21.13 ADAM20P3 TRPV6 MYO15B NKD2 RP11-536P16.3 ZFHX3 H2AC19 RP11-1072N2.4
TNK2 REPS2 SLCO1B3 CICP11 RP11-17M15.4 NGEF ASB2 MYH11 H4C11 KBTBD13 EGFR SPI1 RP11-597M17.2 GOLGA2P7 AIM2 TAS2R38 CDC42BPG CTC-534B23.1 TPSB2 PPFIA1 TPSAB1 TNFAIP2 SEMA4A WBP2P1 GRAMD4
PLVAP FAM193B CARMIL3 SUN1 SRMS CA9 LENG8 RBM17P1 RALGDS PAN2 ENGASE ISM1 TPPP CICP4 DRD5P2 TRIM15 HMCN2 PTCH2 OR10Q1 LSP1 SLC22A6 AC002075.3 RGS14 MRPL42P4 ADAMTS10
TPSD1 ACAP3 FGD3 H4C14 E2F6P4 ATG16L2 RPS2P25 TSKU CTSH PLLP SPINT5P LTBP4 AC255361.1 INAVA KDM5C CALML5 RP11-592P9.3 FAM90A13 ACTL8 GRK2 HDC AP1G2 GPR33 MLLT6 DUX4L25
DEF6 TSNARE1 ZNF638 DUX4L21 SGSM2 OR6S1 SNRNP70 CRY2 CBY2 PCDH12 CLUHP11 ADGRF1 C16orf96 RP11-706C16.13 PKP1 RP11-466P24.5 RAPGEF3 PTPN6 TBC1D3B SH3GLB2 WASH5P ALDOC SLC9A3P2 EMID1 ARHGAP27
KCTD11 CICP20 TNXB CD8B2 DUOX1 PIM3 TRIM29 PPEF2 P2RX1 CCDC85C CTA-444M12.3 RASAL1 ANKRD30BL EPHA8 CALML3 RP11-206L10.2 H3C15 H3C14 OR10AB1P NPIPB5 KREMEN1 VIPR1 EEF2K MNMIP1 ADAM30
MIB2 KMT2D EFNA3 FAHD2P1 AP001331.1 LTB4R2 ZNF395 EFNA1 STAB1 MYH16 ZNF276 ANO8 NOD2 KIFC2 CLEC4F EPHB6 NOD1 RP11-2C24.9 DDX17 HR CCT8L2 CLUHP3 RXRA NPR1 CDR1
RP11-424E7.3 ARHGEF4 DDR1 KMT2B NDRG1 MAN2C1 RP11-731D1.3 TYMP OBSCN RP11-848G14.5 NISCH LOC100421166 COMP DCAF8 RBL2 TMEM95 PPIP5K1 NOTCH3 SEPTIN5 RP11-599B13.9 SLC22A23 GPR15LG PRRC2B RBBP4P6 CTB-23I7.3
ULK3 SHANK3 MAML1 SPNS3 OR10P1 WDR74 CST3 BTAF1 ZBTB7B MINK1 SRRM2 LTB4R NPIPA1 TPPP3 NCOA7 COL23A1 EHBP1L1 EPN2 TSC22D3 MAPK8IP3 DDIT4 MYO19 TBC1D9B TUBGCP6 STARD9
ZNRF2P3 ARHGAP30 GRB7 PRSS48 ANXA8L1 NUDT19P4 TSPAN15 AFAP1L2 NOTCH2NLA PKP3 GOLGA8A AZGP1P1 CCNL2 PAK6 LY6D SPINT4 SCARA5 PLEKHM1P1 OR1L4 WDR33 MARK2 CYP2D8P PFKFB3 LAMC3 HSPA12B
GS1-214D18.3 PPFIA3 PLA2G4F YBX3 RP11-736N17.9 ABHD17A MAP3K6 RAPGEFL1 RAB25 KDM3A FAM157A CXCL14 RP11-629O19.1 AC018755.18 NCF4 D2HGDH HEYL KLF13 HECTD4 PLCG1 TUBAL3 RBM33 CBX7 CSF1R IGFL1P1
TRBV10-2 TNFSF10 ARHGAP4 PFKL OR5AW1P TBC1D8 ENSA GIGYF1 JMJD7-PLA2G4B FHIP1B CFD MST1 EVPL AC069063.1 AC079781.5 KCNN4 EXOC3 EML3 MTMR3 ARHGEF10L GPR17 NOXA1 SRSF5 BICDL2 DGCR2
